monocytic leukemia cell line
Homo sapiens, Harmonizome dataset TISSUES Text-mining Tissue Protein Expression Evidence Scores

Set type: tissue
Association: protein-tissue associations from automated text-mining of biomedical literature
Measurement: association by text-mining

Genes (955):
TNF, PTGS2, TLR4, NOS2, IL1B, TLR2, NFKBIA, JUN, NFATC1, IL6, CTSK, ABCA1, MYD88, CCL2, HMOX1, MAPK8, MMP9, TRAF6, STAT1, ACP3, AKT1, SCARB1, TNFSF11, ICAM1, HMGB1,
CARD17P, IRAK1, LY96, ABCG1, CXCL8, MAPK3, SCARB2, TLR9, CD36, TREX2, DCSTAMP, PPARG, MAPK14, NFAT5, TLR3, ALOX5, NLRP3, ITGAM, TLR6, CCL3, REL, VCAM1, APOE, CASP3, SYK,
CD86, FOS, IL10, F3, CCR2, CALCR, ANXA5, TNFRSF11B, DECR1, CXCL10, CSF2, LPA, SRC, STAT3, OLR1, JAK2, IRF3, IRF1, TLR1, CSF1R, MEFV, CREB1, SPG7, RELA, CD40,
IL1A, SELE, P2RX7, NFE2L2, TNFRSF1A, MIR146A, TLR7, APOA1, TGFB1, SLC11A1, FCGR1A, CD80, SOD2, CTSB, IRAK4, NR1H3, BAX, IKBKB, HCK, IDO1, NFKBIB, CCR1, CCL4, MAPKAPK2, CCL15,
IRAK3, MAP2K1, EGR1, MPO, DDX41, CCL13, MRC1, OCSTAMP, CCR5, BSG, MMP2, LAMP1, NOD2, IL3, AIM2, PTGS1, CAT, CASP8, IFNA1, TIRAP, PPARA, LDLR, BCKDHA, CD68, CD4,
CEBPB, CD14, PARP1, SAMHD1, ACP5, CASP9, CCL5, TLR5, INPP5D, RAC3, HSPA4, RAC1, CCL22, PLA2G1B, SOCS3, ALB, RHAG, CSF1, SOAT1, HDAC9, STAT6, NLRC5, LYN, OSCAR, PLAU,
KEAP1, TCIRG1, TXN, NOC4L, ETS2, CXCL9, CD209, JUNB, HIF1A, MLLT3, CEBPD, DYNLRB1, IL32, HSF1, TNFRSF11A, SPI1, MMP1, IL4, NOD1, FN1, DTWD2, TIMP1, TNFRSF1B, HSPD1, AGER,
PLIN2, SOCS1, ATF6, IL12B, MSR1, HAMP, JAK1, MAP3K8, MAP3K7, RAB21, H3-7, IL1RN, TREM1, PPIA, PLA2G10, H3-3B, H3-3A, NAA50, SP1, FTL, MITF, ZBP1, MMD2, PSMB5, CLCN7,
MTOR, ITGAL, PTPN11, OSTM1, SLC39A2, DDIT3, PLG, ARG1, ADAM17, TLR8, IRF8, FPR2, FGR, IFIT2, PLA2G2A, LBP, RIPK2, LPL, CHORDC1, SIGLEC15, MIF, CXCL2, CD19, PTGES, STING1,
CCL7, JUND, PTPRD, LTF, FTH1, TFRC, BTK, TANC1, PSMC6, PLA2G15, RBM33, ATR, HNRNPL, SPP1, ELANE, AIFM1, MCEMP1, LRFN4, TF, LCE1C, DNAH8, EIF2AK3, HNRNPD, MMP3, PYCARD,
SIRT1, CX3CR1, COTL1, IFNGR1, PTPN12, CXCL14, PTGER4, CA2, VDR, IFT70B, TNFSF10, PLA2G4A, VPS53, CREBBP, CCL4L2, EEA1, LITAF, STX1A, IFNB1, KAT5, C5AR1, CCL4L1, PLEKHO1, LTC4S, SLC40A1,
VPS16, FCGR2A, CCL20, TSPO, TP53I11, NR3C1, CCL8, HIGD2A, IRAK2, PLA2G7, GPX4, RIPK1, MAP2K3, THBD, ZHX2, SPIRE1, TYROBP, PIAS1, NOX1, GPX1, CXCL16, CX3CL1, CXCL1, GPX5, MST1,
RAB20, GCLM, SH3BP2, SEBOX, VEGFA, CDC42, NOS3, RPS6KA5, ELAVL1, FASLG, CD276, HDAC2, RIGI, ICAM3, PRDX5, NCF2, PTAFR, SMPDL3A, RETREG3, ARAP3, TNFRSF6B, PLD2, CCL17, RELB, MIX23,
FLT3, CTSS, PTPRO, BIRC2, NUP37, OR1L1, INS, GCH1, GCLC, VILL, PCID2, RAPGEF3, ITGB2, TP53, CASP4, CD33, SEH1L, HNRNPA0, ALPG, OSBPL8, ALPL, RBM12, ALPP, FEM1A, GPSM3,
CISH, FAU, PLIN3, ST8SIA2, TOLLIP, JDP2, CARHSP1, TRIM16, TAB3, LCN9, CAMP, ESR1, ATP6V0D2, CALM3, CALM2, DEFB123, IL18, CALM1, TFEC, SIK3, FOSL1, CYB561A3, IL2, CBL, BIRC3,
CPXM1, SELP, CLEC4M, CD83, SLC6A6, PIK3CB, FFAR4, LYZ, PTGDS, TPSAB1, ADSL, CXCL11, TBK1, IRF6, TNFSF13B, CLEC7A, KLHL25, GAB2, NUCLEOLIN, IFIT1, GPNMB, TSC22D3, IL23A, ODC1, HLA-B,
C3AR1, CAV1, TYK2, MAP3K5, CD44, CBY3, CD9, CRP, ALPK1, CCND1, BCL2L1, SUSD6, MAPK9, DEFB114, SIRPA, TAB1, CD53, CTSZ, ANTXR1, S100A8, RAB40C, CXCR2, IREB2, IL33, DUSP2,
ACTG1, CD300LB, FABP4, CIITA, PARP8, GPR68, CES1, ANXA2, LPCAT3, CYP27B1, RETN, CAMK2B, MARCHF3, H2BC4, H2BC7, LGALS3, CD40LG, APOB, CSN1S1, SLC11A2, LGALS4, PTPN3, NLRP2, SERPINA2, TENT4A,
BNIP3, ITGB3, ZSCAN10, ZNF304, CSK, ATG5, HDAC3, PTK2B, TNFSF9, CADM1, CXCR1, ANXA1, GADD45B, SH3GL2, IFNG, KDM6B, GPR18, ANAPC16, CD1D, RXFP1, ARL6IP4, ACTB, KLF4, DUSP1, NFATC2,
PTGDR, MAPK1, CTRL, TGM2, IRF5, FCGR2B, RGS1, NEU4, HDAC11, GSK3B, QPCTL, MAPT, GAPDH, NOX3, NINJ1, FADD, FER, ATF3, VEGFC, EIF3CL, DOT1L, PNPLA2, BCL2, CXCL6, CD300LF,
SLPI, BPI, STAT2, GPR63, AP3D1, NLRP10, PIAS3, NAT14, MAP2K4, P2RY6, PDE4B, NLRP7, DDX24, NPRL3, VLDLR, ALG12, MSMP, H2BC18, MZF1, H2BC26, H2BC9, CYTH1, H2BC5, ARHGEF5, CEP120,
GTPBP2, H2BC1, LIPE, TNFAIP3, ISOC1, PRDX1, FCGRT, SLC37A2, HIGD1A, ITGA4, OSTC, S100A9, MYADM, RAB30, CARD8, GTPBP1, IFI16, RAPGEF1, NAMPT, LOX, POU2F2, FGL2, NLRP8, PTPN2, SLC15A3,
RHOU, BMP2, NSG2, ERN1, TRAF1, LRPAP1, MMP13, CAMK2G, VENTX, LGALS1, ATIC, DVL2, CTSG, CCL1, CCT4, KDM8, SERPINE1, PIK3C3, SPON2, PSG6, PDCD4, PCLAF, AKR1B1, DEF6, S100B,
CDKN1A, SLC5A3, ACKR1, SFTPA1, IL17A, CDK2, AKT2, HOOK3, MBTPS1, PSMB10, CIDEB, HERC4, ATF4, DNAJC7, NCF1C, TIMP2, UNC93B1, VIPR1, MMP10, MC3R, RILP, PDE4A, NOTCH1, ENDOG, CRYZ,
CD34, TXNRD1, SLAMF8, EIF4EBP1, ATF2, ANTXR2, PSTPIP1, IMMT, IRF7, HMGN2, ZFAND5, FDPS, TPH1, ATG9A, DNTT, NCF1, UPF3B, PKMYT1, F2, PLA2G5, SARS1, DDOST, CDA, EIF3C, ARRB2,
XIAP, GBP5, RGS2, CNR2, PTHLH, FBXO17, C1QTNF6, SERPINB2, EPS15, CD163, ABHD12, MEST, DDX39B, HDAC1, PGF, HAAO, CDC42EP5, GPAT3, MIA2, CNR1, HDC, HNRNPH2, CD69, SIRT2, BCL2L11,
SQSTM1, SPHK1, CCR3, GSTA3, ZG16B, HMGB2, MARCKSL1, TNFRSF14, EIF5B, GSTA4, GSTA2, PLTP, RB1, PSD3, ACTR2, CXCL12, RC3H1, PTEN, GSTA1, F2R, GRK2, HSP90AA1, PTS, GNLY, MAVS,
CACNA2D3, MAPK11, XBP1, C8B, NBEA, TBX22, CAMKV, SMAD5, CD1B, PLSCR1, RTKN, PDE1C, KDM5D, UPF1, FCER2, FYRD1, MED4, CCL19, ERLIN2, SPTA1, CCDC6, WWOX, AZU1, SGSM3, CCL21,
HLA-E, BST2, UPF2, MMD, BMF, LAIR1, SCG2, CYBB, MBOAT2, TOP3A, CCNG2, THY1, APOBEC3G, RGMA, XAF1, GPX2, KITLG, SNHG12, DYNC1I2, CCR7, CCNE2, SATB2, FCN1, APAF1, MT-ATP8,
HECA, POU2F1, ERV3-1, TRAF4, VDAC2, KHSRP, GABARAP, GPR176, MX2, SLC5A5, FCN3, CD1C, MMP14, WEE1, KLRC3, CD151, FCN2, IL4I1, CNPY3, CCNT1, RACK1, DDR1, SFN, URI1, SVEP1,
HLA-DPB1, MIR222, DAZAP2, CTSA, ST6GALNAC5, ACAT1, MIR346, FCER1A, MTDH, TAB2, RPL34, DUX4L4, PSMB7, DUX4L9, ASAP2, RRN3, PCDH8, CXCL3, IMPDH2, MKNK1, IL17B, ADAM19, SLC17A9, CASP5, THPO,
SDHB, APOBR, LDB2, CCT7, IL12RB1, DUT, CD180, FES, NLRP9, TGFA, HSD17B4, DEFB126, H2AC14, H2AC7, H2AC12, H2AJ, TLR10, DHRS3, SLC30A1, ZFP36L1, PTPRC, MACROH2A2, CARD14, H2AC17, H2AB1,
H2AZ2, BBC3, H2AB2, RUNX2, H2AC11, DHX9, MYF6, JMJD6, SPON1, FGF1, H2AC4, H2AC8, NFKBID, RAB37, SP110, ZMPSTE24, RAB33A, STX2, RPL7P32, RPL26, LAPTM5, EGF, LANCL2, PPCDC, UFM1,
STARD10, OSBPL3, GMFG, HOXA6, CCL24, SLC30A7, CAMKK2, TAGAP, SIGIRR, NFKB1, RNF138, NELFE, MACROH2A1, ZSCAN1, RASSF6, CCL23, PABPC4, IL17RC, NET1, CA8, STAT5B, TRPM2, TSPAN3, DDX39A, GSR,
IGHV3-30, ARRB1, NKRF, ABHD6, EDIL3, AKT3, TNFSF14, VPS25, PSMB6, ERAP1, GBP1, SELPLG, BGLAP, KYNU, CXCR4, ARAP2, BTF3, CHRM3, CA7, CSPP1, AKIP1, MBL2, LRG1, SLC17A5, RARS2,
SSR1, CFD, F11R, UCK2, NFKBIZ, ACTN4, ADGRL4, PDE4D, ESYT1, FADS1, PSMA6, LPAL2, MIPEP, EFHD2, IFNAR2, CDC25C, HAVCR2, GPLD1, HDAC8, GCHFR, KMO, CDK9, ENY2, RHOV, OBSL1,
BDH2, MMP21, STAT5A, CCL11, GALM, SIK1, PDLIM2, STAP2, PRKDC, CSNK2A1, GPR183, ZNF202, PAPOLB, MAP4, MYC, APOC3, IL17C, UCP2, ARHGEF7, RAPGEF4, BBOX1, INPPL1, RNF17, LCN2, SORL1,
MYOG, RAB12, STUB1, BAD, MRPL13, NCEH1, ESAM, CES3, RPL27A, MRPL58, LMAN2, MC5R, ELP2, MARK3, WIPF3, GC, COPE, SMC6, CASP7, PFKFB3, DCP2, APBB1IP, OAS2, ZNF675, GPR84,
MAF1, EFEMP1, CXCL13, TYRO3, DUSP8
